cd45
Homo sapiens, Harmonizome dataset GeneRIF Biological Term Annotations

Set type: biological term
Association: gene-biological term associations from literature-supported statements describing functions of genes
Measurement: association by literature curation

Genes (61):
CD40, ANKRD1, ULBP1, ADIPOQ, LCK, CD36, CDH5, CD72, CXCL12, SLAMF7, SPTAN1, CD4, CD47, PTPRCAP, CD200, PLEK2, CD22, SKAP1, DOK1, C3, SPN, JAK2, INPP5D, PAEP, CD44,
PTPRC, CX3CR1, FUT4, SPTB, MAPT, IL3RA, CCL2, IL3, SFPQ, CTCF, KCNA3, CXCR4, ST6GAL1, CD14, PROM1, KRT20, ITGAM, LGALS1, CBL, LYN, KIT, PTPN12, ITGB2, HNRNPLL, PTPN1,
CD93, SELPLG, CD34, IL4, CX3CL1, LGALS3, TLR2, IL2, HNRNPL, PTPN6, HOXA9
